Organism: Xenopus laevis
Source: Alliance of Genome Resources disease annotations
Evidence codes: IEA electronic annotation

Associated genes (1):
- trio.L (trio Rho guanine nucleotide exchange factor L homeolog): implicated via orthology, IEA based on TRIO (Hsa)

Disease: autosomal dominant intellectual developmental disorder 63 with macrocephaly
An autosomal dominant intellectual developmental disorder that has material basis in heterozygous mutation in the TRIO gene on chromosome 5p15.
Identifier: DOID:0061036
Synonyms: autosomal dominant mental retardation 63 with macrocephaly; MRD63
Parent terms: is a autosomal dominant intellectual developmental disorder; is a Macrocephaly
